microRNA set: Trim33
Species: Mus musculus
Database: miEAA, miRTarBase mature

microRNAs (2):
mmu-miR-15a-5p, mmu-miR-451a
